GeneRIF Biological Term Annotations
Organism: Homo sapiens
Source: Harmonizome
Statements describing functions of genes distilled from biomedical publications

## inhibitor2147
Genes: COX10, FNTA, INS

## goiters
Genes: CCND3, HLA-C, IGF1, IGF1R, PRDX5

## alpha13fuctvii
Genes: FUT7, ITGA5, NME1

## pkbgamma
Genes: AKT1, AKT2, AKT3

## flj23420
Genes: LRRC8A, LRRC8B, LRRC8C, LRRC8D, LRRC8E

## alphafetoproteinproducing
Genes: FOLH1B, SALL4

## perirenal
Genes: CNR1, PRKAR1A

## aldh4
Genes: ALDH4A1, TP53

## imatinibinduced
Genes: CLEC11A, H4C16, SPHK1

## ecadherinpositive
Genes: CDH1, ZEB2

## achebuche
Genes: ACHE, BCHE

## udpgt1
Genes: G6PD, UGT1A1

## cep68
centrosomal protein 68kDa.  (NCBI Entrez Gene Database, 23177)
Genes: CDK5RAP2, CEP250, CEP68, CNTLN

## glucocorticoidtreated
Genes: MIF, RIPK2, SERPINE1

## cc2cfb
Genes: C2, CFB

## magenecdin
Genes: DLX5, MAGED1, PJA1

## missensenonsense
Genes: CYP17A1, GDAP1

## uok
Genes: FH, FLCN

## hypoxiaelevated
Genes: ANGPT2, HIF1A, PTGS2

## distinctin
Genes: BRCA1, BRCA2

## synaptogyrin
Genes: SYNGR1, SYNGR3

## pdgfbbpdgfr
Genes: PDGFB, PDGFRB

## rs2476601
Genes: EGFR, PTPN22

## rab22rab5
Genes: RAB22A, RAB5A

## trbp2
Genes: AGO1, AGO2, TARBP2

## cholesterolglucose
Genes: HNF4A, NR1I2, PPARGC1A

## hpadi4
Genes: PADI2, PADI4

## erkctgf
Genes: CCN2, IGF2

## rs699664aa
Genes: CYP2C19, CYP2C9, GGCX

## cx47
Genes: GJA1, GJC2

